Phenotype: ventriculo bulbo valve development
Species: Danio rerio
Database: ZFIN single-gene phenotypes, by affected structure or process
Description: The progression of the ventriculo bulbo valve over time, from its formation to the mature structure.
Identifier: GO:0003173
Parent terms: is a heart valve development
Child terms with annotated genes: ventriculo bulbo valve morphogenesis (5)
Aspect: biological process

Genes whose perturbation gives this phenotype (2):
- piezo1 (piezo type mechanosensitive ion channel component 1 (Er blood group)): (decreased process quality) piezo1<sa12608/sa12608>; ig11Tg ZDB-PUB-190917-1
- pkd2 (polycystic kidney disease 2): (decreased process quality) pkd2<tc321/tc321>; ig11Tg ZDB-PUB-190917-1

Further genes annotated to more specific terms (4):
- egr3 (early growth response 3)
- klf2a (KLF transcription factor 2a)
- notch1b (notch receptor 1b)
- yap1 (Yes1 associated transcriptional regulator)
